oxidative stress resistance: decreased (tert-butyl hydroperoxide)
Candida albicans SC5314, Candida Genome Database phenotype annotations

Parent terms: is a oxidative stress resistance: decreased

Genes whose perturbation gives this phenotype (9):
- HOG1 (mitogen-activated protein kinase): null, homozygous diploid, classical genetics PMID:15229284; null, homozygous diploid, classical genetics PMID:17804815
- RAD50 (MRX complex DNA-binding subunit): null, homozygous diploid, classical genetics PMID:17965250
- SSK1 (mitogen-activated protein kinase kinase kinase): null, homozygous diploid, classical genetics PMID:14555484; reduction of function, heterozygous diploid, classical genetics PMID:17038117
- MRE11 (MRX complex nuclease subunit): null, homozygous diploid, classical genetics PMID:17965250
- PPZ1 (salt homeostasis regulator): null, homozygous diploid, classical genetics PMID:31744473
- GPX31: null, homozygous diploid, classical genetics PMID:24625675
- SKN7 (kinase-regulated stress-responsive transcription factor): null, homozygous diploid, classical genetics PMID:15039366
- SSK2 (mitogen-activated protein kinase kinase kinase): null, homozygous diploid, classical genetics PMID:17804815
- RAD52 (recombinase): null, homozygous diploid, classical genetics PMID:17965250
